Organism: Mus musculus
Source: RegNetwork

Targets (5):
Arid4a Frem1 Nkx6-2 Piezo2 Zbtb20

Regulator: mmu-miR-374b-3p
